# SLC2A4RG human tf ARCHS4 coexpression

Organism: Homo sapiens
Source: Enrichr library ARCHS4 TFs Coexp
Set type: genes whose expression correlates most with the named gene across public RNA-seq samples
Resource: http://amp.pharm.mssm.edu/archs4

Genes (299):
ABCD1, ACADVL, ACTN4, ADAM15, ADRM1, AGRN, AKT1, AKT1S1, AKT2, ALDH4A1, ANAPC2, ANKRD52, AP1S1, APH1A, ARFGAP1, ARHGDIA, ATAD3A, ATN1, ATP13A1, ATXN2L, AXIN1, B4GALT2, BAG6, BCAM, BCAR1,
BCL9L, BOK, BOP1, BSG, BTBD2, CAPN1, CAPN15, CAPNS1, CARM1, CASKIN2, CD151, CDC37, CDC42EP1, CENPB, CEP170B, CERS2, CHERP, CHPF, CIC, CIZ1, CLCN7, CLPTM1, CLTB, CLUH, CNOT12,
CNOT3, CORO1B, CPSF1, CPTP, CSNK1G2, CTDNEP1, CTDSP1, CUEDC1, CYC1, DCAF15, DDX54, DLST, DMPK, DNM2, DPP7, DUS1L, DVL1, DVL3, DYNC2I2, EEF1A2, EEF1D, EIF3B, EIF3G, EIF4G1, ELMO3,
EMD, EML3, EPHB4, EPN1, EPS8L2, ERF, ERGIC1, ESRRA, FASN, FASTK, FBRS, FBRSL1, FBXL19, FBXW5, FGFRL1, FHOD1, FLII, FOXP4, FZR1, G6PD, GAA, GAK, GANAB, GCN1, GIPC1,
GJD3, GNB2, GRINA, GTPBP6, HDAC10, HDGF, HGH1, HNRNPUL1, HSF1, HSPB1, IDUA, IMPDH1, INF2, INO80E, INPPL1, INTS1, IPO4, IRAK1, IRF2BP1, ISOC2, JUP, KAZALD1, KIAA2013, KIF1C, KIFC2,
KLF16, KLHL17, LAMA5, LASP1, LLGL2, LMF2, LRFN4, LRP10, LRP5, LRRC45, LSR, LTBP3, LZTS2, MACROD1, MAFK, MAN1B1, MAP2K2, MAP3K11, MAP3K6, MAPKAPK2, MAZ, MBD3, MED15, MEN1, MGAT4B,
MINK1, MOGS, MRPL12, MTA1, MXD4, MYO1C, NACC1, NCOR2, NDOR1, NELFB, NEURL4, NFE2L1, NFIC, NHERF2, NHSL3, NIBAN2, NOP9, NOTCH3, NPEPL1, NUCB1, OGDH, OGFR, OPLAH, P4HB, PACSIN3,
PAK4, PCNX3, PCYT2, PFKL, PGAP6, PIEZO1, PIK3R2, PKD1P1, PKN1, PKP3, PLEC, PLOD3, PLXNB2, PNPLA2, POLRMT, PPDPF, PPP1R12C, PPP1R14B, PPP1R16A, PPP6R1, PRKACA, PRKCSH, PRPF19, PRR12, PRRC2A,
PSMD3, PTBP1, PTGES2, PTPA, PTPN23, PWWP2B, PXN, RAB1B, RABL6, RAVER1, RECQL4, REPIN1, REXO1, RFNG, RGL2, RHBDF1, RHOT2, RHPN1, RNF31, RNPEPL1, RP11-958N24.1, RPL28, RPL8, RPS6KA4, RPUSD1,
RUSF1, RXRA, SACK1H, SAPCD2, SART1, SBF1, SBNO2, SCAF1, SCYL1, SDF4, SEC16A, SENP3, SEPTIN9, SETD1A, SF3A2, SH3GLB2, SIX5, SLC25A10, SLC38A10, SLC39A7, SLC4A2, SLC52A2, SLC75A1, SMARCD2, SMG5,
SMPD4, SNRNP70, SREBF1, SSH3, STARD10, STK11, STRN4, STUB1, SUPT6H, SYMPK, SZRD1, TAF1C, TAOK2, TBC1D9B, TELO2, THEM6, TMEM214, TMEM250, TMEM259, TMUB1, TNRC18, TPD52L2, TRAF7, TRIM28, TRIP6,
TRMT61A, TSPAN17, U2AF2, UBALD1, UBE2M, ULK1, UPF1, USF2, USP19, VARS1, WIZ, XAB2, YKT6, ZBTB7B, ZC3H7B, ZDHHC8, ZMIZ2, ZNF282, ZNF316, ZNF512B, ZNF598, ZNF768, ZNF787, ZNF865
